THAP11 (THAP domain containing 11)
Homo sapiens, TransmiR v3, ChIP-seq

Level 1: binding at a predicted promoter (146):
- hsa-let-7a-1
- hsa-let-7d
- hsa-let-7f-1
- hsa-mir-101-2
- hsa-mir-10392
- hsa-mir-10394
- hsa-mir-10395
- hsa-mir-10396a
- hsa-mir-10396b
- hsa-mir-10397
- hsa-mir-10398
- hsa-mir-10401
- hsa-mir-10524
- hsa-mir-106b
- hsa-mir-1180
- hsa-mir-1183
- hsa-mir-1184-1
- hsa-mir-12119
- hsa-mir-12121
- hsa-mir-12122
- hsa-mir-12126
- hsa-mir-12130
- hsa-mir-12136
- hsa-mir-1234
- hsa-mir-1244-1
- hsa-mir-129-2
- hsa-mir-1301
- hsa-mir-1302-10
- hsa-mir-1302-2
- hsa-mir-1302-3
- hsa-mir-146b
- hsa-mir-153-1
- hsa-mir-1538
- hsa-mir-1843
- hsa-mir-191
- hsa-mir-197
- hsa-mir-21
- hsa-mir-219a-1
- hsa-mir-23b
- hsa-mir-24-1
- hsa-mir-25
- hsa-mir-26b
- hsa-mir-27b
- hsa-mir-2861
- hsa-mir-3124
- hsa-mir-3128
- hsa-mir-3139
- hsa-mir-3150b
- hsa-mir-3180-4
- hsa-mir-3184
- hsa-mir-335
- hsa-mir-339
- hsa-mir-340
- hsa-mir-3648-1
- hsa-mir-3648-2
- hsa-mir-3678
- hsa-mir-3680-2
- hsa-mir-3691
- hsa-mir-371b
- hsa-mir-3913-1
- hsa-mir-3913-2
- hsa-mir-3928
- hsa-mir-3960
- hsa-mir-422a
- hsa-mir-425
- hsa-mir-4323
- hsa-mir-4433b
- hsa-mir-4437
- hsa-mir-4479
- hsa-mir-4503
- hsa-mir-4508
- hsa-mir-4509-3
- hsa-mir-4520-2
- hsa-mir-4522
- hsa-mir-4633
- hsa-mir-4638
- hsa-mir-4640
- hsa-mir-4660
- hsa-mir-4665
- hsa-mir-4667
- hsa-mir-4678
- hsa-mir-4696
- hsa-mir-4726
- hsa-mir-4728
- hsa-mir-4734
- hsa-mir-4737
- hsa-mir-4746
- hsa-mir-4751
- hsa-mir-4754
- hsa-mir-4755
- hsa-mir-4757
- hsa-mir-4784
- hsa-mir-4793
- hsa-mir-4795
- hsa-mir-4796
- hsa-mir-486-1
- hsa-mir-4999
- hsa-mir-5004
- hsa-mir-5088
- hsa-mir-5093
- hsa-mir-5194
- hsa-mir-548f-3
- hsa-mir-555
- hsa-mir-564
- hsa-mir-568
- hsa-mir-5692c-2
- hsa-mir-5696
- hsa-mir-5703
- hsa-mir-5787
- hsa-mir-6073
- hsa-mir-6080
- hsa-mir-6081
- hsa-mir-626
- hsa-mir-6505
- hsa-mir-651
- hsa-mir-658
- hsa-mir-670
- hsa-mir-6721
- hsa-mir-6724-1
- hsa-mir-6724-2
- hsa-mir-6724-3
- hsa-mir-6724-4
- hsa-mir-6737
- hsa-mir-6745
- hsa-mir-6753
- hsa-mir-6755
- hsa-mir-6773
- hsa-mir-6775
- hsa-mir-6780b
- hsa-mir-6784
- hsa-mir-6794
- hsa-mir-6796
- hsa-mir-6810
- hsa-mir-6842
- hsa-mir-6859-2
- hsa-mir-7-1
- hsa-mir-7-3
- hsa-mir-7703
- hsa-mir-8072
- hsa-mir-8075
- hsa-mir-8076
- hsa-mir-8089
- hsa-mir-885
- hsa-mir-93
- hsa-mir-9898
- hsa-mir-9986

Level 2: binding at a promoter supported by high-throughput data (359):
hsa-let-7f-2, hsa-let-7g, hsa-mir-103a-1, hsa-mir-103a-2, hsa-mir-1181, hsa-mir-1226, hsa-mir-1227, hsa-mir-1236, hsa-mir-1253, hsa-mir-1254-1, hsa-mir-1255b-2, hsa-mir-1271, hsa-mir-1273c, hsa-mir-1278, hsa-mir-128-1, hsa-mir-1281, hsa-mir-1285-1, hsa-mir-1287, hsa-mir-1288, hsa-mir-1289-1, hsa-mir-1292, hsa-mir-1302-4, hsa-mir-1303, hsa-mir-1304, hsa-mir-1306,
hsa-mir-1307, hsa-mir-1322, hsa-mir-140, hsa-mir-1537, hsa-mir-1539, hsa-mir-15b, hsa-mir-16-2, hsa-mir-1825, hsa-mir-186, hsa-mir-1908, hsa-mir-1909, hsa-mir-1914, hsa-mir-2116, hsa-mir-22, hsa-mir-2277, hsa-mir-2278, hsa-mir-2467, hsa-mir-2909, hsa-mir-301a, hsa-mir-3064, hsa-mir-30b, hsa-mir-30c-1, hsa-mir-30d, hsa-mir-30e, hsa-mir-3115,
hsa-mir-3121, hsa-mir-3130-2, hsa-mir-3136, hsa-mir-3140, hsa-mir-3146, hsa-mir-3150a, hsa-mir-3153, hsa-mir-3157, hsa-mir-3158-1, hsa-mir-3160-1, hsa-mir-3162, hsa-mir-3163, hsa-mir-3165, hsa-mir-3173, hsa-mir-3176, hsa-mir-3177, hsa-mir-3179-1, hsa-mir-3179-4, hsa-mir-3181, hsa-mir-3192, hsa-mir-3199-2, hsa-mir-32, hsa-mir-320a, hsa-mir-320b-2, hsa-mir-324,
hsa-mir-33a, hsa-mir-3607, hsa-mir-361, hsa-mir-3610, hsa-mir-3611, hsa-mir-3618, hsa-mir-3620, hsa-mir-3651, hsa-mir-3652, hsa-mir-3653, hsa-mir-3654, hsa-mir-3655, hsa-mir-3656, hsa-mir-3662, hsa-mir-3677, hsa-mir-3680-1, hsa-mir-3692, hsa-mir-375, hsa-mir-3912, hsa-mir-3917, hsa-mir-3939, hsa-mir-3940, hsa-mir-3941, hsa-mir-3942, hsa-mir-423,
hsa-mir-4258, hsa-mir-4263, hsa-mir-4295, hsa-mir-4315-1, hsa-mir-4315-2, hsa-mir-4326, hsa-mir-4434, hsa-mir-4438, hsa-mir-4440, hsa-mir-4441, hsa-mir-4444-1, hsa-mir-4448, hsa-mir-4449, hsa-mir-4453, hsa-mir-4467, hsa-mir-4470, hsa-mir-4485, hsa-mir-4498, hsa-mir-4506, hsa-mir-4511, hsa-mir-4512, hsa-mir-4515, hsa-mir-4517, hsa-mir-4519, hsa-mir-4523,
hsa-mir-4534, hsa-mir-454, hsa-mir-4642, hsa-mir-4644, hsa-mir-4646, hsa-mir-4647, hsa-mir-4651, hsa-mir-4653, hsa-mir-4655, hsa-mir-4657, hsa-mir-4658, hsa-mir-4659a, hsa-mir-4663, hsa-mir-4664, hsa-mir-4677, hsa-mir-4681, hsa-mir-4688, hsa-mir-4690, hsa-mir-4691, hsa-mir-4706, hsa-mir-4707, hsa-mir-4720, hsa-mir-4721, hsa-mir-4723, hsa-mir-4727,
hsa-mir-4730, hsa-mir-4738, hsa-mir-4742, hsa-mir-4743, hsa-mir-4744, hsa-mir-4745, hsa-mir-4748, hsa-mir-4749, hsa-mir-4750, hsa-mir-4753, hsa-mir-4765, hsa-mir-4766, hsa-mir-4771-2, hsa-mir-4774, hsa-mir-4775, hsa-mir-4777, hsa-mir-4779, hsa-mir-4781, hsa-mir-4782, hsa-mir-4786, hsa-mir-484, hsa-mir-499a, hsa-mir-5000, hsa-mir-5001, hsa-mir-5006,
hsa-mir-5009, hsa-mir-5010, hsa-mir-5047, hsa-mir-505, hsa-mir-5089, hsa-mir-5090, hsa-mir-5091, hsa-mir-5094, hsa-mir-544b, hsa-mir-548a-3, hsa-mir-548al, hsa-mir-548ar, hsa-mir-548at, hsa-mir-548aw, hsa-mir-548bb, hsa-mir-548d-1, hsa-mir-548e, hsa-mir-548k, hsa-mir-548o-2, hsa-mir-548u, hsa-mir-553, hsa-mir-554, hsa-mir-558, hsa-mir-5582, hsa-mir-5584,
hsa-mir-5585, hsa-mir-5587, hsa-mir-562, hsa-mir-5697, hsa-mir-5706, hsa-mir-579, hsa-mir-580, hsa-mir-586, hsa-mir-588, hsa-mir-589, hsa-mir-590, hsa-mir-591, hsa-mir-593, hsa-mir-597, hsa-mir-601, hsa-mir-6070, hsa-mir-611, hsa-mir-6125, hsa-mir-6133, hsa-mir-623, hsa-mir-624, hsa-mir-628, hsa-mir-630, hsa-mir-632, hsa-mir-636,
hsa-mir-637, hsa-mir-638, hsa-mir-640, hsa-mir-641, hsa-mir-643, hsa-mir-644a, hsa-mir-647, hsa-mir-6501, hsa-mir-6506, hsa-mir-6508, hsa-mir-6511b-2, hsa-mir-6512, hsa-mir-6514, hsa-mir-6515, hsa-mir-6516, hsa-mir-659, hsa-mir-664a, hsa-mir-671, hsa-mir-6727, hsa-mir-6733, hsa-mir-6735, hsa-mir-6739, hsa-mir-6741, hsa-mir-6743, hsa-mir-6747,
hsa-mir-6748, hsa-mir-6749, hsa-mir-6750, hsa-mir-6751, hsa-mir-6752, hsa-mir-6758, hsa-mir-6759, hsa-mir-6766, hsa-mir-6768, hsa-mir-6769a, hsa-mir-6776, hsa-mir-6778, hsa-mir-6780a, hsa-mir-6781, hsa-mir-6783, hsa-mir-6785, hsa-mir-6786, hsa-mir-6789, hsa-mir-6790, hsa-mir-6791, hsa-mir-6793, hsa-mir-6797, hsa-mir-6798, hsa-mir-6799, hsa-mir-6800,
hsa-mir-6801, hsa-mir-6802, hsa-mir-6803, hsa-mir-6804, hsa-mir-6805, hsa-mir-6806, hsa-mir-6807, hsa-mir-6812, hsa-mir-6816, hsa-mir-6817, hsa-mir-6820, hsa-mir-6822, hsa-mir-6825, hsa-mir-6826, hsa-mir-6832, hsa-mir-6833, hsa-mir-6834, hsa-mir-6837, hsa-mir-6838, hsa-mir-6840, hsa-mir-6843, hsa-mir-6844, hsa-mir-6846, hsa-mir-6847, hsa-mir-6848,
hsa-mir-6849, hsa-mir-6850, hsa-mir-6851, hsa-mir-6852, hsa-mir-6853, hsa-mir-6854, hsa-mir-6855, hsa-mir-6856, hsa-mir-6857, hsa-mir-6859-1, hsa-mir-6859-3, hsa-mir-6861, hsa-mir-6862-1, hsa-mir-6862-2, hsa-mir-6864, hsa-mir-6865, hsa-mir-6866, hsa-mir-6868, hsa-mir-6869, hsa-mir-6873, hsa-mir-6874, hsa-mir-6877, hsa-mir-6878, hsa-mir-6879, hsa-mir-6882,
hsa-mir-6884, hsa-mir-6885, hsa-mir-6889, hsa-mir-6890, hsa-mir-7108, hsa-mir-7109, hsa-mir-7110, hsa-mir-7111, hsa-mir-7113, hsa-mir-7150, hsa-mir-7161, hsa-mir-761, hsa-mir-762, hsa-mir-769, hsa-mir-7705, hsa-mir-7851, hsa-mir-7974, hsa-mir-7976, hsa-mir-8055, hsa-mir-8077, hsa-mir-877, hsa-mir-922, hsa-mir-933, hsa-mir-937, hsa-mir-939,
hsa-mir-940, hsa-mir-941-1, hsa-mir-941-2, hsa-mir-941-3, hsa-mir-941-4, hsa-mir-941-5, hsa-mir-943, hsa-mir-95, hsa-mir-98
